# negative regulation of RNA export from nucleus

Organism: Xenopus laevis
Source: Gene Ontology annotations
Aspect: biological process
Evidence codes: ISS sequence or structural similarity

Any process that stops, prevents, or reduces the frequency, rate or extent of the directed movement of RNA from the nucleus into the cytoplasm.

Genes annotated directly (1):
- tpr.S (translocated promoter region, nuclear basket protein S homeolog): acts upstream of or within, ISS

Identifier: GO:0046832
Synonyms: down regulation of RNA export from nucleus; down-regulation of RNA export from nucleus; downregulation of RNA export from nucleus; negative regulation of RNA export from cell nucleus; negative regulation of RNA export out of nucleus; negative regulation of RNA transport from nucleus to cytoplasm
Parent terms: is a negative regulation of nucleobase-containing compound transport; is a negative regulation of nucleocytoplasmic transport; is a regulation of RNA export from nucleus
Regulates: negatively regulates RNA export from nucleus
